Organism: Homo sapiens
Source: GeneSigDB
Tissue: Breast
Study organism: Human
Platform: Affymetrix array (custom)
Source paper: PMID 20103679, ST3-C1

Genes (222):
AC013461.1, ADAMTS8, ANG, APPL1, AR, ASPM, AXIN2, AZGP1, B4GALT1, BCAT1, BCL6, BIRC6, BLM, BRCA2, BTG1, BUB1, BUB1B, BUB3, CADM1, CALCRL, CAPNS1, CCDC88A, CCND3, CD164, CD276,
CD40, CD47, CD86, CDC16, CDC25C, CDC6, CDCA7, CDK4, CDK5, CDK6, CDK7, CDKN1B, CDKN1C, CDKN2A, CDKN2B, CHEK1, CKLF, CKS1B, CKS2, CLEC11A, CLK1, CNOT11, CNOT8, COL4A3, CREG1,
CRIP2, CSGALNACT1, CSRP2, CTNNA1, CUL3, CUZD1, DAB2, DERL2, DHCR7, DLG5, DNPH1, DRD2, DTYMK, E2F1, EDN1, EGFR, EHF, EPO, EPS15, ERBB4, ERCC1, ERG, FGF2, FGFR3, FOXC1,
FOXO4, FOXP1, FST, FYRD1, GAB1, GDF11, GINS1, GLI3, GNB1, GNG2, GNRH1, GPC3, GPC4, GPX1, GRN, HDGF, HELLS, HES1, HHEX, HHIP, HIF1A, HSPD1, IFI16, IFITM1, IGF1,
IGF1R, IGF2, IGFBP3, IGFBP4, IHH, IL12RB2, IL15, IL1A, IL27, IL6ST, ING5, IRS2, ISG20, KAT2B, KDM1A, KIF15, KIT, KLF11, KLK8, LAMA1, LAMA5, LAMC1, LIFR, LIG4, LRPAP1,
MAGED1, MAPRE1, MCTS1, MDK, MDM2, MECOM, MET, MFN2, MIF, MKI67, MORC3, MORF4L1, MS4A2, MSX1, MSX2, MTCP1, MXD1, MXD4, MXI1, NAP1L1, NASP, NBN, NF1, NF2, NFKBIA,
NME1, NOTCH2, NPM1, NPY, NR6A1, NRDC, NRP1, NTN1, OSMR, PCNA, PDAP1, PDGFA, PDGFB, PDGFRA, PDGFRB, PDPN, PDS5B, PEMT, PGF, PGR, PHB1, PLPP1, PPM1D, PRDX1, PRKCD,
PRKCQ, PRMT5, PROX1, PTCH1, PTEN, PTH2R, PTHLH, PTN, PTPRC, PURA, RARRES1, RBP4, RUNX3, S100A6, S1PR2, S1PR3, SESN1, SFN, SKP2, SMAD4, SMARCB1, SRA1, SSR1, SSTR1, ST8SIA1,
STAT4, STAT5B, STAT6, STK11, SYK, TAL1, TCF7L2, TFDP1, TGFBI, TIPIN, TP53, TP53I11, TRIM27, TSHR, TUSC2, TXN, UBR5, UHRF1, UHRF2, WARS1, ZAP70, ZEB1

Signature: Breast_Wood10_302genes
Supplementary Table 3C: All significantly altered genes related to cell proliferation (by ontology analysis) at fold-change > 1.2 vs control (n=222/634; z-score = 1.91).
